Organism: Saccharomyces cerevisiae S288C
Source: Gene Ontology annotations
Aspect: molecular function
Evidence codes: IBA biological aspect of ancestor; IDA direct assay; IEA electronic annotation; IMP mutant phenotype; ISS sequence or structural similarity; RCA reviewed computational analysis

Genes annotated directly (2):
- LYS21: enables, IDA PMID:10103047; IEA; ISS; IBA; 1 more
- LYS20: enables, IDA PMID:14984204; IMP PMID:8923736; IEA; ISS; 2 more

GO term: homocitrate synthase activity
Catalysis of the reaction: 2-oxoglutarate + acetyl-CoA + H2O = CoA + H+ + homocitrate.
Identifier: GO:0004410
Parent terms: is a acyltransferase activity, acyl groups converted into alkyl on transfer
